Organism: Homo sapiens
Source: Harmonizome dataset DISEASES Text-mining Gene-Disease Association Evidence Scores
Set type: disease
Association: gene-disease associations from automated text-mining of biomedical literature
Measurement: association by text-mining

Genes (210):
PTH, ALB, INS, ANXA7, CRP, CASR, IGF1, B2M, GCG, VWF, VDR, FGF23, AHSG, LEP, GHR, TKT, LPL, TF, MGP, TNF, ALPG, ALPP, ALPL, DNAH8, S100G,
FBXL20, TNFRSF11B, CALCA, KL, ACE, PRL, EPO, IL6, AQP11, REN, F8, SLC22A8, MGAM, SVOP, APOB, SLC14A2, APOE, ZNF32, FTH1, SLC22A6, SPP1, MC4R, NOS3, FTL, SOD2,
ICAM1, GNRH1, GHRL, TRH, APOA1, GHRH, FBXO32, EDN1, WNT4, APOC3, VCAM1, VPREB1, SERPINC1, ANXA5, CNMD, ALAD, LYZ, PCNA, COLEC11, IL1B, GPX5, SLC36A4, GPX4, CAT, LPA,
RETN, CD63, UBE2D4, GPX1, F2, F3, BGLAP, CFD, SKOR1, GGCX, CSDE1, DECR1, ERI1, THBD, EGOT, DDX42, AOC3, SST, GAST, IGFBP3, ITGA2B, UBE2E1, PAH, BTBD9, EFL1,
TMOD1, NAMPT, APOC2, UBE2H, INSR, ADA2, UBE2E3, CASP3, CD79A, SP7, TTR, CSN1S1, WDR1, PLG, CD4, SLC16A8, HBA1, STAT5B, UBE2G2, F7, IL10, SLC14A1, PCMT1, BMP7, HBA2,
HAMP, NPSR1, GP1BA, TKFC, GH1, TGFB1, AQP6, SPO11, CLDN1, RUNX2, SDF4, CLDN7, PCTP, AOC2, TTC39A, SCARF1, AGXT, MPO, PTH1R, AVP, COG1, PTHLH, MAP2K5, PF4, MEN1,
UBE2T, KLK4, ANPEP, FGFR1, ANG, ENPEP, UBE2A, XPO4, GATM, CUBN, PON1, MYH3, UBE2I, LRP2, MSTN, IGFBP1, PROS1, TGM4, NPPA, SYP, SERPINA7, TRIM63, WNT16, MB, CYP27B1,
OCLN, PKM, CNOT1, VPS11, IL19, IK, SELP, PCGF2, FOLR1, UBC, LEPR, DSTN, CCDC34, RPS27A, AKR7A3, C4A, WNT9B, CEP104, ICMT, WIPF2, POMC, GP9, ACOT1, AQP2, UBE2L3,
WNT6, NOS2, SULT1A4, ENO2, PKLR, UBE2D2, AQP3, CALB1, LIPC, TREH

Gene set: uremia
